# Pneumonitis

Organism: Homo sapiens
Source: DisGeNET, curated associations
Class: Disease or Syndrome

Associated genes (54):
- CCL2 (C-C motif chemokine ligand 2): score 0.55; CTD; 1 papers
- IL1B (interleukin 1 beta): score 0.40; CTD; 1 papers
- IL6 (interleukin 6): score 0.40; CTD; 1 papers
- IL13 (interleukin 13): score 0.40; CTD; 1 papers
- IL17A (interleukin 17A): score 0.40; CTD; 1 papers
- TGFB1 (transforming growth factor beta 1): score 0.40; CTD; 1 papers
- TLR4 (toll like receptor 4): score 0.40; CTD; 1 papers
- TNF (tumor necrosis factor): score 0.40; CTD; 2 papers
- IL33 (interleukin 33): score 0.40; CTD; 1 papers
- IFNG (interferon gamma): score 0.37; CTD; 1 papers
- MYD88 (MYD88 innate immune signal transduction adaptor): score 0.37; CTD; 1 papers
- HMOX1 (heme oxygenase 1): score 0.36; CTD; 1 papers
- IL4 (interleukin 4): score 0.36; CTD; 1 papers
- CXCL1 (C-X-C motif chemokine ligand 1): score 0.35; CTD; 1 papers
- CCL11 (C-C motif chemokine ligand 11): score 0.35; CTD; 1 papers
- SIRT1 (sirtuin 1): score 0.35; CTD; 1 papers
- PARP1 (poly(ADP-ribose) polymerase 1): score 0.34; CTD; 1 papers
- CCL24 (C-C motif chemokine ligand 24): score 0.34; CTD; 1 papers
- CXCL5 (C-X-C motif chemokine ligand 5): score 0.34; CTD; 1 papers
- AHR (aryl hydrocarbon receptor): score 0.33; CTD; 1 papers
- IKBKB (inhibitor of nuclear factor kappa B kinase subunit beta): score 0.33; CTD; 1 papers
- CXCR2 (C-X-C motif chemokine receptor 2): score 0.33; CTD; 1 papers
- IL18 (interleukin 18): score 0.32; CTD; 1 papers
- MYLK (myosin light chain kinase): score 0.32; CTD; 1 papers
- CCR2 (C-C motif chemokine receptor 2): score 0.32; CTD; 1 papers
- AGT (angiotensinogen): score 0.31; CTD; 1 papers
- CASP1 (caspase 1): score 0.31; CTD; 1 papers
- CSF2 (colony stimulating factor 2): score 0.31; CTD; 1 papers
- EGR1 (early growth response 1): score 0.31; CTD; 1 papers
- CXCR3 (C-X-C motif chemokine receptor 3): score 0.31; CTD; 1 papers
- IL1R1 (interleukin 1 receptor type 1): score 0.31; CTD; 1 papers
- IL6ST (interleukin 6 cytokine family signal transducer): score 0.31; CTD; 1 papers
- PF4 (platelet factor 4): score 0.31; CTD; 1 papers
- CCL8 (C-C motif chemokine ligand 8): score 0.31; CTD; 1 papers
- CCL17 (C-C motif chemokine ligand 17): score 0.31; CTD; 1 papers
- CCL19 (C-C motif chemokine ligand 19): score 0.31; CTD; 1 papers
- SPP1 (secreted phosphoprotein 1): score 0.31; CTD; 1 papers
- TNFRSF1A (TNF receptor superfamily member 1A): score 0.31; CTD; 1 papers
- TNFRSF1B (TNF receptor superfamily member 1B): score 0.31; CTD; 1 papers
- ABCF1 (ATP binding cassette subfamily F member 1): score 0.30; CTD; 1 papers
- CD40LG (CD40 ligand): score 0.30; CTD; 1 papers
- CCR1 (C-C motif chemokine receptor 1): score 0.30; CTD; 1 papers
- CCR6 (C-C motif chemokine receptor 6): score 0.30; CTD; 1 papers
- IL2RB (interleukin 2 receptor subunit beta): score 0.30; CTD; 1 papers
- IL5RA (interleukin 5 receptor subunit alpha): score 0.30; CTD; 1 papers
- ITGB2 (integrin subunit beta 2): score 0.30; CTD; 1 papers
- CXCL9 (C-X-C motif chemokine ligand 9): score 0.30; CTD; 1 papers
- POMC (proopiomelanocortin): score 0.30; CTD; 1 papers
- CCL4 (C-C motif chemokine ligand 4): score 0.30; CTD; 1 papers
- CCL7 (C-C motif chemokine ligand 7): score 0.30; CTD; 1 papers
- CCL20 (C-C motif chemokine ligand 20): score 0.30; CTD; 1 papers
- CX3CL1 (C-X3-C motif chemokine ligand 1): score 0.30; CTD; 1 papers
- IL1R2 (interleukin 1 receptor type 2): score 0.30; CTD; 1 papers
- CCR9 (C-C motif chemokine receptor 9): score 0.30; CTD; 1 papers

UMLS: C3714636
